autolysosome lumen
Gallus gallus, Gene Ontology annotations

The volume that is enclosed within the autolysosome single-membrane.

Identifier: GO:0120282
Parent terms: is a vacuolar lumen; part of autolysosome
Aspect: cellular component
Evidence codes: IEA electronic annotation

Genes annotated directly (1):
- GAA (alpha glucosidase): is active in, IEA
